Phenotype: fermentative metabolism: increased rate (galactose)
Species: Saccharomyces cerevisiae S288C
Database: Saccharomyces Genome Database phenotype annotations
Parent terms: is a fermentative metabolism: increased rate

Genes whose perturbation gives this phenotype (1):
- GRR1 (SCF ubiquitin ligase complex subunit GRR1): reduction of function, classical genetics PMID:6988675
